Disease: piebaldism
Species: Homo sapiens
Database: Rat Genome Database disease ontology annotations
Description: An integumentary system disease characterized by congenital absence of melanocytes in areas of the skin and hair that has material basis in heterozygous mutation in the KIT gene on chromosome 4q12.
Identifier: DOID:3263
Synonyms: cutaneous albinism; partial albinism; PBT; piebald trait
Parent terms: is a autosomal dominant disease; is a Albinism
Child terms with annotated genes: Griscelli syndrome (3)
Evidence codes: EXP inferred from experiment; IAGP association of genotype and phenotype; ISO sequence orthology; ISS sequence or structural similarity

Genes annotated directly (4):
- GLI3 (GLI family zinc finger 3): ISO PMID:18397875
- KIT (KIT proto-oncogene, receptor tyrosine kinase): EXP from CTD; IAGP from ClinVar; IAGP from OMIM; 16 more
- RAB27A (RAB27A, member RAS oncogene family): IAGP from ClinVar PMID:10835631
- SNAI2 (snail family transcriptional repressor 2): IAGP from ClinVar; IAGP from ClinVar PMID:24033266; IAGP from ClinVar PMID:28492532 | susceptibility, IAGP PMID:12444107

Further genes annotated to more specific terms (2):
MLPH, MYO5A
